Relations of Saccharomyces cerevisiae RNY1 in curated interaction databases, through Pathway Commons

RNY1 interacts with CCR4 (BioGRID) [PMID 29158339]; TPK1 (BioGRID) [PMID 16319894].